# negative regulation of chondrocyte proliferation (GO:1902731)

Organism: Rattus norvegicus
Source: miEAA, GO Annotations indirect mature

microRNAs (3):
rno-miR-21-5p rno-miR-494-3p rno-miR-99a-5p
